GO term: regulation of response to reactive oxygen species
Species: Xenopus laevis
Database: Gene Ontology annotations
Description: Any process that modulates the frequency, rate or extent of response to reactive oxygen species.
Identifier: GO:1901031
Synonyms: regulation of response to active oxygen species; regulation of response to AOS; regulation of response to reactive oxidative species; regulation of response to reactive oxygen intermediate; regulation of response to ROI; regulation of response to ROS
Parent terms: is a regulation of response to oxidative stress
Regulates: regulates response to reactive oxygen species
Aspect: biological process
Evidence codes: IEA electronic annotation

Genes annotated directly: acts upstream of or within, IEA (4):
- sesn1.L (sestrin 1 L homeolog)
- sesn2.L (sestrin 2 L homeolog)
- sesn3.L (sestrin 3 L homeolog)
- sesn3.S (sestrin 3 S homeolog)
